Organism: Homo sapiens
Source: Enrichr library Orphanet Augmented 2021
Set type: genes associated with a disease
Resource: http://www.orphadata.org/

Genes (132):
CSRNP3, GAD2, TMEM151B, AKAP11, TMEM179, INPP5F, ZNF711, NDRG4, RAB39B, FTSJ1, SYP, PSD2, CELF3, ADGRB3, ARHGEF6, KIAA0408, PPFIA2, ERC2, SLC9A7, PIP4K2B, GRIA4, KIF1B, NAP1L3, CLASP1, NEXMIF,
GDAP1L1, PAK5, CACNG7, USP27X, NOVA1, SLITRK1, HCFC1, TSPAN7, TTBK2, KIF5A, MYEF2, SCN2A, CNKSR2, ZNF41, ARX, APC, RBFOX1, TAOK1, HECTD4, GAP43, DMD, STEEP1, NSG2, NCAN, ZDHHC22,
SEPTIN3, ADAM22, SCG3, CLCN4, ASTN1, GPRASP1, GRIA2, SNAP91, PURG, FRMPD4, KCNJ9, SNCB, TNKS, NAPB, NEFM, CLVS2, CLASP2, LRRTM3, TTC3, ATP2B3, KIF1A, ACTL6B, CADM2, CACNA1B, TCEAL5,
ALG13, CDR1, KCNQ2, KIDINS220, ZNF81, MID2, DZIP3, GDI1, ADCYAP1R1, USP9X, AMER2, PAFAH1B1, YLPM1, NBEA, KCNC1, CNTN2, KIF5C, IL1RAPL1, PCDHGC4, GPM6B, ARHGEF9, PTPN5, AGTR2, ATRNL1, DLG3,
RPS6KA3, RUFY3, IQSEC2, KIF3A, MED12, MECP2, PTCHD1, PAK3, PREPL, ZCCHC12, SLITRK3, SYT4, ABI2, ST8SIA3, ACSL4, SYN1, CTNNA2, OPCML, PJA2, TCEAL2, BSN, STMN4, NRXN1, UPF3B, DOCK3,
FAT3, OLFM3, SLC35F1, CCDC136, TP53BP1, TMOD2, ELAVL3

Gene set: X-linked non-syndromic intellectual disability ORPHA:777
